Organism: Escherichia coli K-12
Source: Gene Ontology annotations
Aspect: molecular function
Evidence codes: IBA biological aspect of ancestor; IDA direct assay; IEA electronic annotation

Genes annotated directly (1):
- arnC: enables, IDA PMID:15695810; IEA; IBA

GO term: undecaprenyl-phosphate 4-deoxy-4-formamido-L-arabinose transferase activity
Catalysis of the reaction: UDP-4-deoxy-4-formamido-beta-L-arabinopyranose + ditrans,octacis-undecaprenyl phosphate = UDP + 4-deoxy-4-formamido-alpha-L-arabinopyranosyl ditrans,octacis-undecaprenyl phosphate.
Identifier: GO:0099621
Synonyms: Ara4FN transferase activity; undecaprenyl phosphate-L-Ara4FN transferase activity; undecaprenyl-phosphate Ara4FN transferase activity
Parent terms: is a pentosyltransferase activity
